# negative regulation of protein ADP-ribosylation

Organism: Xenopus laevis
Source: Gene Ontology annotations
Aspect: biological process
Evidence codes: ISS sequence or structural similarity

Any process that decreases the frequency, rate or extent of protein ADP-ribosylation. Protein ADP-ribosylation is the transfer, from NAD, of ADP-ribose to protein amino acids.

Genes annotated directly (2):
- banf1.L (barrier to autointegration nuclear assembly factor 1 L homeolog): acts upstream of or within, ISS
- banf1.S (barrier to autointegration nuclear assembly factor 1 S homeolog): acts upstream of or within, ISS

Identifier: GO:0010836
Synonyms: negative regulation of protein amino acid ADP-ribosylation
Parent terms: is a regulation of protein ADP-ribosylation; is a negative regulation of catalytic activity
